Gene set: MP:0003733 abnormal retinal inner nuclear layer morphology
Species: Mus musculus
Database: Enrichr library MGI Mammalian Phenotype 2017
Set type: genes associated with a phenotype

Genes (26):
- Ap4e1 (adaptor-related protein complex AP-4, epsilon 1)
- Apoe (apolipoprotein E)
- Ascc2 (activating signal cointegrator 1 complex subunit 2)
- Barhl2 (BarH like homeobox 2)
- Casp3 (caspase 3)
- Cln3 (CLN3 lysosomal/endosomal transmembrane protein, battenin)
- Cp (ceruloplasmin)
- Crb1 (crumbs family member 1, photoreceptor morphogenesis associated)
- Dab1 (disabled 1)
- Dscam (DS cell adhesion molecule)
- Dscaml1 (DS cell adhesion molecule like 1)
- Rho (rhodopsin)
- Epas1 (endothelial PAS domain protein 1)
- Large1 (LARGE xylosyl- and glucuronyltransferase 1)
- Ndp (Norrie disease (pseudoglioma) (human))
- Neurod1 (neurogenic differentiation 1)
- Nr2e1 (nuclear receptor subfamily 2, group E, member 1)
- Parp1 (poly (ADP-ribose) polymerase family, member 1)
- Pde6c (phosphodiesterase 6C, cGMP specific, cone, alpha prime)
- Reln (reelin)
- Rs1 (retinoschisis (X-linked, juvenile) 1 (human))
- Saxo6 (stabilizer of axonemal microtubules 6)
- Slc1a3 (solute carrier family 1 (glial high affinity glutamate transporter), member 3)
- Acat2 (acetyl-Coenzyme A acetyltransferase 2)
- THUMPD3-AS1
- Tulp1 (TUB like protein 1)
